CLK2 (CDC like kinase 2)
Homo sapiens, KEA3, BioGRID 2021 library

Content: binding partners from BioGRID

Interacting proteins (122):
SRPK2, TBC1D9B, ZNF491, CPSF7, ZCCHC8, DDIT4L, TNPO3, ZC3H14, TRA2A, TRIM27, YTHDC1, LNX1, ZRSR2, HNRNPM, GPALPP1, U2AF1, ZNF136, ZNF638, ZNF558, SNIP1, FANCM, CPSF4, CPSF2, BRCA1, HSP90AA1,
CDX1, PSME3, LUZP4, SNRNP70, EPB41L2, TACC2, U2AF2, RBBP6, CACTIN, MTREX, SDCBP, SETD2, ELAVL2, CLK3, PRP4K, JPH4, ZNF263, HERC2, PTPN1, SUZ12, NR2C2, CLASRP, APOBEC3D, EED, ZNF473,
UBL5, CASC3, ZNF768, PRM1, ZNF436, PPHLN1, RBMXL1, ZC3H18, ZNF440, NKTR, NKAPD1, CDKN2A, PNN, ZNF837, SRSF8, SRRT, EHHADH, HNRNPH1, HNRNPF, SON, HUWE1, ATG16L1, RSBN1L, GTPBP2, SRSF12,
HNRNPL, KLHL2, SRSF10, RBM39, NCBP3, UBE2I, REPIN1, ECE1, AKT1, ZNF394, THRAP3, ZNF317, DCAF4, ZNF398, WDR33, PKP2, GSPT2, ZNF764, RSRP1, ACIN1, MDK, ZNF30, NCOA5, SRSF3, CPSF1,
RNF8, ASPSCR1, RAD18, PRPF38A, FAAP24, GMCL1, RBM7, PABPC1, CLK2, LUC7L, GPATCH8, ZSCAN21, NXF1, CLK1, RNPS1, SRRM1, YWHAG, TRIM50, LUC7L2, MRPL4, BCLAF1, FIP1L1
